PMC2723867__F1
Homo sapiens, Harmonizome dataset PFOCR Pathway Figure Associations 2024

Dynamics of Membrane Trafficking Downstream of B and T Cell Receptor Engagement: Impact on Immune Synapses (Pathway Figure Optical Character Recognition, )

Study: PMC2723867
Link: https://pfocr.wikipathways.org/figures/PMC2723867__F1.html
Set type: pathway
Association: protein-pathway associations extracted from figures in published literature
Measurement: association by literature curation

Genes (14):
APC, BCR, BLNK, CD19, CDC42, FYN, ICAM1, LCK, LYN, PC, PLCG2, RAC1, RAC2, ZAP70
